# PCSK1

Organism: Homo sapiens
Source: Harmonizome dataset Pathway Commons Protein-Protein Interactions
Set type: interacting protein
Association: protein-protein associations from low-throughput or high-throughput protein-protein interaction data
Measurement: association by data aggregation

proprotein convertase subtilisin/kexin type 1. This gene encodes a member of the subtilisin-like proprotein convertase family, which includes proteases that process protein and peptide precursors trafficking through regulated or constitutive branches of the secretory pathway. The encoded protein undergoes an initial autocatalytic processing event in the ER to generate a heterodimer which exits the ER and sorts to subcellular compartments where a second autocatalytic even takes place and the catalytic activity is acquired. The protease is packaged into and activated in dense core secretory granules and expressed in the neuroendocrine system and brain. This gene encodes one of the seven basic amino acid-specific members which cleave their substrates at single or paired basic residues. It functions in the proteolytic activation of polypeptide hormones and neuropeptides precursors. Mutations in this gene have been associated with susceptibility to obesity and proprotein convertase 1/3 deficiency. Alternatively spliced transcript variants encoding multiple isoforms have been observed for this gene [provided by RefSeq, Jan 2014] (NCBI Entrez Gene Database, 5122)

Genes (12):
- AFF1 (ALF transcription elongation factor 1)
- CTNNB1 (catenin beta 1)
- GCG (glucagon)
- GHRL (ghrelin and obestatin prepropeptide)
- GIP (gastric inhibitory polypeptide)
- IAPP (islet amyloid polypeptide)
- INS (insulin)
- PCSK1N (proprotein convertase subtilisin/kexin type 1 inhibitor)
- PMCH (pro-melanin concentrating hormone)
- POMC (proopiomelanocortin)
- PTK2 (protein tyrosine kinase 2)
- REN (renin)

Link: http://www.ncbi.nlm.nih.gov/gene/5122
